Organism: Homo sapiens
Source: Enrichr library BioPlanet 2019
Set type: genes taking part in a curated pathway
Resource: https://tripod.nih.gov/bioplanet/

Genes (10):
- APP (amyloid beta precursor protein)
- CAPN1 (calpain 1)
- CAPNS1 (calpain small subunit 1)
- CAPNS2 (calpain small subunit 2)
- CDK5 (cyclin dependent kinase 5)
- CDK5R1 (cyclin dependent kinase 5 regulatory subunit 1)
- GSK3B (glycogen synthase kinase 3 beta)
- MAPT (microtubule associated protein tau)
- PPP2CA (protein phosphatase 2 catalytic subunit alpha)
- PPP2R5D (protein phosphatase 2 regulatory subunit B'delta)

Set: Deregulation of CDK5 in Alzheimer's disease
